GO term: fructose transmembrane transport
Species: Gallus gallus
Database: Gene Ontology annotations
Description: The directed movement of fructose into, out of or within a cell, or between cells, by means of some agent such as a transporter or pore. Fructose exists in a open chain form or as a ring compound. D-fructose is the sweetest of the sugars and is found free in a large number of fruits and honey.
Identifier: GO:0015755
Parent terms: is a hexose transmembrane transport
Child terms with annotated genes: fructose import across plasma membrane (5)
Aspect: biological process
Evidence codes: IEA electronic annotation; ISS sequence or structural similarity

Genes annotated directly (1):
- SLC2A2 (solute carrier family 2 member 2): involved in, IEA; ISS

Genes annotated directly: involved in, IEA (4):
SLC2A9, SLC2A11, SLC2A5, SLC5A10

Shown not to apply (1):
- SLC2A14 (solute carrier family 2 member 14): involved in, ISS

Further genes annotated to more specific terms (4):
- LOC769554 (solute carrier family 2, facilitated glucose transporter member 11-like)
- LOC101751878 (solute carrier family 2, facilitated glucose transporter member 11-like)
- SLC2A11L4 (solute carrier family 2 member 11-like 4)
- SLC2A11L1 (solute carrier family 2 member 11-like 1)
